melanin-concentrating hormone receptor activity
Gallus gallus, Gene Ontology annotations

Combining with the cyclic peptide hormone melanin-concentrating hormone to initiate a change in cell activity.

Identifier: GO:0030273
Synonyms: MCH receptor
Parent terms: is a G protein-coupled receptor activity; is a protein-hormone receptor activity
Aspect: molecular function
Evidence codes: IEA electronic annotation

Genes annotated directly (1):
- MCHR1 (melanin-concentrating hormone receptor 1): enables, IEA
